GO term: regulation of mitochondrial ATP synthesis coupled proton transport
Species: Caenorhabditis elegans
Database: Gene Ontology annotations
Description: Any process that modulates the frequency, rate or extent of mitochondrial ATP synthesis coupled proton transport.
Identifier: GO:1905706
Parent terms: is a regulation of ATP biosynthetic process
Regulates: regulates proton motive force-driven mitochondrial ATP synthesis
Aspect: biological process
Evidence codes: IBA biological aspect of ancestor; IMP mutant phenotype

Genes annotated directly (1):
- Y39A1A.21 (ATP synthase subunit C lysine N-methyltransferase): involved in, IMP PMID:30530489; IBA
